Cleft Secondary Palate MP:0009890
Mus musculus, Enrichr library MGI Mammalian Phenotype Level 4 2024

Set type: genes associated with a phenotype
Resource: http://www.informatics.jax.org/

Genes (109):
Adgra2, Arl6, Bnc2, Bpnt2, Cacna1s, Cask, Ccn2, Cdk13, Cdkn1c, Chd7, Chrd, Chuk, Col2a1, Crebbp, Crk, Crkl, Ctnnbip1, Dhcr7, Dlg1, Dlx2, Dlx5, Dph1, Ednrb, Efnb1, Esrp1,
Eya1, Fgf10, Fgf18, Fgf9, Fgfr2, Fign, Flna, Foxc2, Foxf2, Fras1, Fst, Fuz, Gab1, Gad1, Gas1, Gli2, Grb2, Gsk3b, Gskip, Hand2, Hoxa2, Hs2st1, Ift172, Ift88, Inhba,
Irf6, Itgav, Jag2, Jmjd6, Kat6a, Kcnj13, Kcnj2, Lhx8, Tbx1, Luzp1, Memo1, Meox2, Mn1, Msx1, Nosip, Ntn1, Osr2, Pak1ip1, Pax9, Pbx1, Pdgfc, Pdgfra, Pds5a, Pds5b, Phc1,
Pitx1, Pkdcc, Prdm16, Prickle1, Prrx1, Ptch1, Rad23b, Rfng, Ror2, Rspo2, Runx2, Ryk, Ryr1, Satb2, Sfn, Sh3pxd2a, Shox2, Sim2, Skor2, Slc32a1, Snai2, Sox2, Sox5, Sox9, Sumo1,
Tbx10, Tbx2, Tbx22, Tbx3, Tgfb2, Tgfb3, Tmem107, Wdr19, Zeb1
